Organism: Rattus norvegicus
Source: Gene Ontology annotations
Aspect: biological process
Evidence codes: IBA biological aspect of ancestor; IEA electronic annotation; ISO sequence orthology; ISS sequence or structural similarity

Genes annotated directly (5):
- Ccdc88a (coiled-coil and HOOK domain protein 88A): involved in, ISO
- Dzip1 (DAZ interacting zinc finger protein 1): involved in, IEA; ISO
- Crocc (ciliary rootlet coiled-coil, rootletin): involved in, IEA; ISO
- Gsk3b (glycogen synthase kinase 3 beta): involved in, ISS; ISO
- Drc4 (dynein regulatory complex subunit 4): involved in, ISS; ISO

Genes annotated directly: involved in, IBA; ISO (4):
Entr1l3, Entr1l1, Entr1l2, Entr1

Further genes annotated to more specific terms (1):
Efcab7

GO term: positive regulation of protein localization to cilium
Any process that activates or increases the frequency, rate or extent of protein localization to cilium.
Identifier: GO:1903566
Synonyms: up regulation of protein localization to cilium; up-regulation of protein localization to cilium; upregulation of protein localization to cilium
Parent terms: is a regulation of protein localization to cilium; is a positive regulation of protein localization
Regulates: positively regulates protein localization to cilium
Child terms with annotated genes: positive regulation of protein localization to ciliary membrane (1)
